Transcription factor: ZNF581 (zinc finger protein 581)
Species: Homo sapiens
Database: ChEA3 tissue library, upper GI
Content: genes co-expressed with the factor in samples of this tissue

Co-expressed genes (300):
RP11-400K9.1, RNF146, RP11-731J8.1, RPL11P5, RP3-399J4.2, AL132640.1, RPL30P4, UBA52P8, RPL7P50, RPS27P27, RP11-256K7.1, TMEM69, OR7E29P, RP11-393I2.2, FBXL9P, RPL30P12, BRAFP1, AC136612.1, PHF24, ASMTL, AC073551.1, CCDC68, FDPSP8, IGFN1, SLC2A10,
CTD-2015H6.2, HESX1, PRL, FNDC5, SPACA1, YTHDF2P1, RP11-747I9.1, RP11-545E8.1, OR7E46P, FAM209A, YPEL5P2, RPL34P6, RP11-234A1.1, PRDM14, RP11-254G11.1, EML5, BTF3P7, RP11-151H2.3, RP11-512F24.1, DCAF4, ANKRD20A19P, FKTN, PHB1P19, GMCL1, RPL23AP59,
SFSWAP, NR2C2AP, POU5F1B, ZNF781, LY6G6E, TESK2, COX16, RP11-756P10.3, RPL3P1, RPL23AP48, EDEM2, DUSP28, PI4KAP2, NAP1L3, RPL23AP85, CYB561D2, TMED11P, RP11-405L18.4, RPL21P1, OCIAD1, RPSAP54, RPL6P7, TPT1P5, RP11-275I14.2, ANP32BP3,
KIF28P, RPL34, EEF1B2P7, CD22, NSF, RP11-139K1.2, ANGPT4, POLR1F, C1orf210, ZNF577, TMEM126A, ODAPH, SLC13A4, PRPF4, SLC30A2, BOLA2, NT5C, MAP3K12, TAF1C, RPL29P11, FAM209B, POLR2F, MTCYBP4, BTN2A1, CNOT7P2,
KIF26A, TAF10, SUCLA2P1, SCRT2, SLA2, RP11-356O24.1, B3GNT9, PODNL1, ARSB, SRRD, XKR7, MNAT1, AIP, RPL30, RPL23AP61, NPM1P18, AC104634.3, SMIM12, ARMCX2, RP11-570G20.1, PKDCC, RPS3, NTS, GID4, VASH2,
RP11-345J13.1, RPL10P5, ZFPL1, TM2D3, RP1-152L7.8, ZNF709, RBIS, FADS1, TGFBRAP1, MARCKSL1, RPS29, CCDC59, GLI2, RP11-92K2.2, CNEP1R1, PLPPR1, RNF25, GP1BB, CCNJL, RP11-571F15.2, GOLGA8Q, DOK1, PEX16, DCAF4L2, SNRNP25,
RTL8C, TXNL4B, PHEX, ECD, PDZD9, SMIM24, FTH1P20, MTCO1P15, MEI4, ADAMTS7, SLC60A2, RIPOR2, FGF20, RP11-1016B18.1, POGLUT3, TNNI3K, BACE1, HNRNPLL, BTF3, C11orf96, CENATAC, GSTT1, FAM9C, HOXB3, NPW,
CIRBP, RFTN2, ASB18, RHOJ, DYNC1I2, CTC-398G3.2, H2AJ, FEZF1, RPL34P26, WWOX, SFXN2, FKBP2, FAM161B, RPL24, CCDC8, RPS28, NDUFB10, CABP4, RPS3AP26, ALPL, PLGLA, RFXANK, MRPL55, RPS13, SPATS2,
TCN2, CASD1, NFKBID, RPL12P37, RPL36AP13, E2F3P2, RPL15, RP11-408P14.1, SC22CB-1E7.1, NLGN1, UBE2SP2, TBC1D27P, GVINP1, CD81, CENPW, H2AC6, RPS2P39, DNAH2, GRB10, LIPT1, DEPTOR, RNASEK-C17orf49, RPS27, RPL21P120, SUGP2,
SSR4, ZNF75D, ABRAXAS2, HACE1, SRI, CDADC1, TSPAN4, EIF5AL1, RPL12P30, ENPP6, RP11-36C20.1, TMEM198B, TRBC2, SUCLG2P2, GRIK5, ZDHHC8, RABIF, CCNK, ANKS4B, ALG3, RPL35A, DTX3, ASB14, C1orf52, NUBP2,
RP11-80H18.3, RP11-20O24.4, MDS2, BEND6, ZNF536, B4GALNT4, DIRC1, KRT10-AS1, RPS18P6, ZFYVE28, FAM114A2, EXOSC4, ABCC10, AC010733.5, TDRP, OVOS2P, AC104306.1, PPP1R8P1, RP11-452N17.1, RPS7P10, CDH15, UBE2CP1, MS4A10, RP11-804M7.1, RP11-151F5.2,
TMEM60, RNF14, FAM156B, CNTN5, RP11-475C16.1, ZNF813, TICAM2, PMCHL1, HSD11B1L, FRMPD1, MRPL20, MAN1C1, STS, INPP5K, RP4-665N4.4, CENPO, FAM20C, RP11-368M16.3, FAHD2A, RPS15A, HHIP, FAAP20, METAP1D, CORT, ATP5MC1
